Organism: Candida dubliniensis CD36
Source: Gene Ontology annotations
Aspect: cellular component
Evidence codes: IEA electronic annotation

Genes annotated directly (1):
- SKP1 (SCF ubiquitin ligase subunit): part of, IEA

GO term: single-stranded DNA-dependent ATP-dependent DNA helicase complex
A protein complex that possesses single-stranded DNA-dependent DNA helicase activity.
Identifier: GO:0017117
Synonyms: ssDNA-dependent ATP-dependent DNA helicase complex
Parent terms: is a DNA helicase complex
